Organism: Homo sapiens
Source: Enrichr library Human Phenotype Ontology
Set type: genes associated with a phenotype
Resource: http://www.human-phenotype-ontology.org/

Genes (9):
- TH (tyrosine hydroxylase)
- GCH1 (GTP cyclohydrolase 1)
- ATP13A2 (ATPase cation transporting 13A2)
- LRRK2 (leucine rich repeat kinase 2)
- TAF1 (TATA-box binding protein associated factor 1)
- HTRA2 (HtrA serine peptidase 2)
- GIGYF2 (GRB10 interacting GYF protein 2)
- FBXO7 (F-box protein 7)
- POLG (DNA polymerase gamma, catalytic subunit)

Gene set: Parkinsonism with favorable response to dopaminergic medication (HP:0002548)
